Organism: Mus musculus
Source: miEAA, miRTarBase mature

microRNAs (1):
- mmu-miR-24-3p

microRNA set: Pign
